Organism: Candida albicans SC5314
Source: Gene Ontology annotations
Aspect: molecular function
Evidence codes: IBA biological aspect of ancestor; IDA direct assay

Genes annotated directly (3):
- ULP2 (SUMO protease): enables, IDA PMID:17917249; IBA
- ULP3 (SUMO protease): enables, IDA PMID:17917249; IBA
- ULP1 (Ulp1p): enables, IDA PMID:17917249

GO term: deSUMOylase activity
An thiol-dependent isopeptidase activity that cleaves SUMO from a target protein to which it is conjugated.
Identifier: GO:0016929
Synonyms: SUMO-specific isopeptidase activity; SUMO-specific protease activity
Parent terms: is a cysteine-type peptidase activity; is a ubiquitin-like protein peptidase activity
